# purine-rich negative regulatory element binding

Organism: Homo sapiens
Source: Harmonizome dataset GO Molecular Function Annotations 2023
Set type: molecular function
Association: gene-molecular function associations from curated gene annotations
Measurement: association by literature curation

Interacting selectively and non-covalently with a 30-bp purine-rich negative regulatory element; the best characterized such element is found in the first intronic region of the rat cardiac alpha-myosin heavy chain gene, and contains two palindromic high-affinity Ets-binding sites (CTTCCCTGGAAG). The presence of this element restricts expression of the gene containing it to cardiac myocytes. (Gene Ontology, GO_0032422)

Genes (4):
- ELK3 (ETS transcription factor ELK3)
- PURA (purine rich element binding protein A)
- PURB (purine rich element binding protein B)
- PURG (purine rich element binding protein G)

Link: http://amigo.geneontology.org/amigo/term/GO:0032422
